hsa-miR-3115
Homo sapiens, Harmonizome dataset TargetScan Predicted Conserved microRNA Targets

Link: http://www.targetscan.org/cgi-bin/targetscan/vert_70/targetscan.cgi?mirg=hsa-miR-3115
Set type: microRNA
Association: target gene-microRNA associations predicted using conserved miRNA seed sequences
Measurement: association by computational motif search

Genes (67):
CDC6, WDR5B, BLID, ZNF664, PICALM, GPRC5B, PIAS3, OGDH, EFEMP1, C18orf63, ELOC, GCOM1, CEP19, RPS6KA3, RTL3, FGF14, PGR, MCCC2, BAGE3, BAGE2, STAG2, FOXJ2, RAP1GDS1, LCORL, NAMPT,
AEBP2, SRSF6, SMC1A, PSME3IP1, FREM2, CDH11, CHIC1, KCNN3, DLGAP1, NRARP, ORC4, NALF2, ABLIM3, CAPRIN1, NSD1, SLC15A3, AAK1, TSC22D3, TMX1, DCUN1D1, GIGYF2, PFN1, CAMK2G, PPP1R9B, MTF2,
CYBRD1, PRICKLE2, PDE5A, C11orf87, DDX3X, WSCD1, FOXP2, TFRC, IQSEC2, NFIB, ZNF280B, DCX, GATC, SAMD4B, SCAI, STK4, MBNL1
